Gene set: female germ-line sex determination (GO:0019099)
Species: Drosophila melanogaster
Database: FlyEnrichr library GO Biological Process GeneRIF
Set type: genes linked to the term through PubMed papers that mention both

Genes (9):
nito zld N otu dsx Phf7 tra Sxl Stat92E
